Cartilage Fractures
Rattus norvegicus, Rat Genome Database disease ontology annotations

Breaks in CARTILAGE.

Identifier: DOID:9008193
Synonyms: Cartilage Fracture
Parent terms: is a Wounds and Injuries
Evidence codes: ISO sequence orthology

Genes annotated directly (1):
- Bmp4 (bone morphogenetic protein 4): treatment, ISO PMID:19035511
